Organism: Homo sapiens
Source: Enrichr library BioPlex 2017
Set type: proteins that physically interact with the named protein or belong to its complex
Resource: http://bioplex.hms.harvard.edu/

Genes (20):
- EXOC6 (exocyst complex component 6)
- SH3BP1 (SH3 domain binding protein 1)
- EXOC1 (exocyst complex component 1)
- PPFIA1 (PPFI scaffold protein A1)
- EPHA1 (EPH receptor A1)
- EXOC3 (exocyst complex component 3)
- EHD1 (EH domain containing 1)
- SIGLECL1 (SIGLEC family like 1)
- LRRC41 (leucine rich repeat containing 41)
- EXOC5 (exocyst complex component 5)
- SLC27A2 (solute carrier family 27 member 2)
- OCIAD1 (OCIA domain containing 1)
- EXOC4 (exocyst complex component 4)
- EXOC6B (exocyst complex component 6B)
- EXOC7 (exocyst complex component 7)
- RALB (RAS like proto-oncogene B)
- BNIP1 (BCL2 interacting protein 1)
- EHD4 (EH domain containing 4)
- IL1R2 (interleukin 1 receptor type 2)
- EXOC2 (exocyst complex component 2)

Gene list: EXOC8
